Phenotype: Hypocalcemic seizures
Species: Homo sapiens
Database: Human Phenotype Ontology gene annotations
Identifier: HP:0002199
Synonyms: Low calcium seizures; Seizures due to hypocalcemia
Parent terms: is a Symptomatic seizures

Genes with this phenotype in their diseases (12):
- STX16 (syntaxin 16): Pseudohypoparathyroidism type 1B (ORPHA:94089, very rare)
- GATA3 (GATA binding protein 3): Hypoparathyroidism-sensorineural deafness-renal disease syndrome (ORPHA:2237, frequent)
- GNAS (GNAS complex locus): Pseudohypoparathyroidism type 1B (ORPHA:94089, very rare); Pseudohypoparathyroidism type 1A (ORPHA:79443, very rare); Pseudohypoparathyroidism type 1C (ORPHA:79444, very rare)
- CYP2R1 (cytochrome P450 family 2 subfamily R member 1): Hypocalcemic vitamin D-dependent rickets (ORPHA:289157, occasional)
- PTH (parathyroid hormone): hypoparathyroidism, familial isolated 1 (OMIM:146200, 2/2)
- VDR (vitamin D receptor): vitamin D-dependent rickets, type 2A (OMIM:277440)
- FAM111A (FAM111 trypsin like peptidase A): Autosomal dominant Kenny-Caffey syndrome (ORPHA:93325, frequent)
- CLDN16 (claudin 16): renal hypomagnesemia 3 (OMIM:248250, 3/5)
- CYP27B1 (cytochrome P450 family 27 subfamily B member 1): vitamin D-dependent rickets, type 1A (OMIM:264700); Hypocalcemic vitamin D-dependent rickets (ORPHA:289157, occasional)
- TNFRSF11A (TNF receptor superfamily member 11a): autosomal recessive osteopetrosis 7 (OMIM:612301, 2/8)
- GCM2 (GCM transcription factor 2): hypoparathyroidism, familial isolated, 2 (OMIM:618883, 3/4); Familial isolated hypoparathyroidism due to agenesis of parathyroid gland (ORPHA:2239, very frequent)
- TBCE (tubulin folding cofactor E): hypoparathyroidism-retardation-dysmorphism syndrome (OMIM:241410, 1/1); Autosomal recessive Kenny-Caffey syndrome (ORPHA:93324, very frequent)
